# Blastomycosis

Organism: Homo sapiens
Source: Enrichr library Rare Diseases AutoRIF ARCHS4 Predictions
Set type: genes associated with a disease
Resource: https://amp.pharm.mssm.edu/geneshot/

Genes (200):
ABTB1 ACSL1 ADAM8 ADCY7 ADGRE2 ADGRE5 ADORA2A AMPD3 ANXA11 AOAH AP5B1 APBB1IP APOBR APOL6 AQP9 ARAP1 ARHGAP27 ARHGAP30 ARHGAP45 ARPC1B ARRB2 ARSA BCL3 C1RL C2
C3AR1 C5AR1 CASP4 CCR1 CCR5 CD14 CD163 CD4 CD53 CD68 CDC42SE1 CEBPB CHST15 CLEC4E CORO1A CSF2RB CTDSP1 CTSS CTSZ CXCL16 CYBA CYP4F3 CYTH1 CYTH4 DHX58
DPEP2 EFHD2 EHD1 ELF4 ELL EMILIN2 FCER1G FCGRT FERMT3 FGR FMNL1 FURIN GBP2 GMIP GPR84 GPSM3 GRAMD1A GRN HCK HCLS1 HELZ2 HK3 HLA-A HLA-B HLA-C
HLA-E ICAM1 IFNGR2 IL10RA IL17RA IL6R IRAK2 IRF1 IRF9 ITGAX KCNQ1 LAPTM5 LCP1 LCP2 LGALS9 LILRA6 LILRB1 LILRB2 LILRB3 LILRB4 LITAF LRG1 LRP10 LRRC25 LSP1
LYN MAN2B1 MAP2K3 MAT1A MGAT1 MOB3C MPEG1 MVP MX2 MYO1F MYO1G MYO9B NADK NCF1 NCF1B NCF1C NCF2 NCF4 NFAM1 NFKB1 NFKB2 NINJ1 NLRC5 NOD2 NPL
OGFR OSCAR PARP10 PARP12 PIK3AP1 PIK3R5 PILRA PLAUR PLCB2 PLEKHO2 PPM1M PPP1R18 PRKCD PSD4 PSTPIP1 PTAFR PTPN6 RASSF5 RELB RHOG RIN3 RNF149 RNF19B RPS6KA1 SBNO2
SECTM1 SELPLG SH3BP1 SHKBP1 SIGLEC1 SIGLEC9 SIRPA SLC11A1 SLC15A3 SLC43A2 SLC8B1 SMAP2 SOD2 SPI1 SQOR STAT5A STAT6 STK40 STX11 STXBP2 TAP1 TBXAS1 TCIRG1 TGFB1 THEMIS2
TICAM1 TLR2 TLR8 TMBIM1 TMEM127 TMEM140 TNFAIP2 TNFRSF14 TNFRSF1A TNFRSF1B TNIP1 TOM1 TRAF1 TRIM25 TYMP TYROBP UNC13D UNC93B1 VASP VAV1 VSIR WAS WIPF1 ZC3H12A ZNFX1
